NCI-H460
Homo sapiens, Harmonizome dataset COSMIC Cell Line Gene Mutation Profiles

Set type: cell line
Association: gene-cell line associations by mutation of gene in cell line
Measurement: gene mutation by data aggregation

Genes (442):
AACS, AASDH, ACAT2, ACR, ACSM2B, ACTN2, ADAM29, ADAMTS14, ADCY5, ADGRG4, AFF2, AHNAK2, AKAP9, ALDH1B1, ALMS1, ALOXE3, ANGEL1, ANKMY2, ANKRD39, ANKRD60, AP4B1, APPL2, ARFGAP1, ARFGEF2, ARID1A,
ARID1B, ARIH1, ASB4, ASPN, ASTL, ASTN2, ATAD3B, ATP8B2, BAHCC1, BBS7, BCL6, BCS1L, BNC1, BOC, BRINP2, BRPF1, BTNL9, BUD13, C4BPB, CACNA2D4, CADPS, CAPN10, CASQ2, CAVIN1, CCDC112,
CCDC144A, CCDC144CP, CCDC180, CCN5, CCNT2, CCR7, CD164, CDR2, CDYL2, CEMIP2, CIMIP2A, CLK1, CNPY1, CNTRL, COL14A1, COL25A1, COQ10A, CPXCR1, CR1, CSNK2A1, CTCFL, CTSA, CUL3, CYB5R4, CYTH4,
DAB2, DCAF4L2, DGKB, DHCR7, DIP2C, DNAH10, DNAH2, DNAH8, DNAH9, DNAJB12, DNAJC13, DOCK5, DPP10, DPPA2, DYNC1H1, EBP, EBPL, EIF3A, EIF4B, EPHA7, ERAP2, ERICH6B, ETNPPL, EXOC2, EXOC3,
F5, FAIM2, FAM170A, FAM177B, FAM86C1P, FANCD2, FAT2, FAT3, FBXO44, FGF9, FLG, FLYWCH1, FMN2, FNDC7, FRMPD3, FSIP2, FSTL4, GABRB1, GALNT12, GALNT13, GALNTL6, GARIN6, GAS2L3, GAS7, GDPD3,
GHSR, GLB1L, GLS2, GNAL, GNPTAB, GOLGA4, GOLGA5, GOLGB1, GPATCH8, GPCPD1, GPR32, GRAMD2B, GRIK1, GRIP2, GSAP, HDAC9, HECW1, HEG1, HERC6, HHATL, HOXC5, HPS4, HRC, HSPA1L, HTR5A,
HYDIN, ICOS, IFT56, IGSF21, IL33R, IL4, IPO7, ITGAD, ITGAM, ITGB6, ITIH5, ITPKB, ITPKC, JAG1, KCNK3, KDM7A, KDR, KEAP1, KIAA0825, KIF14, KIF15, KIF2B, KIF6, KLRG1, KPNA7,
KRAS, KRT26, L3MBTL4, LAMA3, LAMTOR5, LAT2, LDHA, LGI2, LIFR, LILRA3, LIPH, LIPJ, LIPK, LMF2, LNPEP, LOXHD1, LRBA, LRIG1, LRIT2, LRP2, LRRC32, LYST, MACO1, MACROH2A1, MAP2K1,
MAP7D3, MARCHF8, MED25, METTL5, MFSD2B, MGAT4C, MKNK2, MLEC, MMP13, MMP2, MMS22L, MON2, MRGPRG, MROH1, MRPL3, MRPS7, MUC13, MYH11, MYH3, MYH7, MYH8, MYO15A, MYOM2, MYT1L, NAA10,
NBN, NCKAP5, NCOA6, NCOR1, NELFCD, NES, NEUROD6, NHSL1, NIF3L1, NIN, NIPBL, NOL11, NOMO1, NOS3, NOSTRIN, NOTCH3, NR4A1, NRXN3, NTN3, NUP210, NUTM2F, OBSCN, ODAD2, OLFML2B, OR10G7,
OR10G9, OR1B1, OR2L1P, OR2L2, OR2M3, OR4N4, OR51B2, OR52E2, OR5AR1, OSTN, OTOA, OTUD7B, OXSR1, P2RX2, PAXIP1, PCDH10, PCDHA5, PCDHA7, PCDHB10, PCDHB5, PCDHGA1, PCNT, PDE4DIP, PDE8B, PDLIM4,
PEAR1, PGK2, PHACTR3, PHF8, PI4KA, PIGN, PIGW, PIK3CA, PLA2G3, PLA2R1, PLEC, PLEK2, POFUT1, POTEG, PPP2R1A, PPP2R2B, PPWD1, PREP, PRKCG, PRKN, PRLR, PROS1, PRRC2B, PRRC2C, PSKH2,
PTGS1, PTPRD, PTPRN, PTTG1IP, PTX4, PYCARD, R3HDML, RAD21, RALGAPB, RAP1B, RASD2, REN, REV3L, RHOC, RIC3, RNF111, RNF181, RNF214, RNF220, ROBO2, ROCK2, RPL13, RPL41, RPL7L1, RPTOR,
RRP12, RTTN, SALL1, SCAF4, SCN5A, SDCCAG8, SDK1, SEL1L3, SEMA3C, SEMA7A, SERPINB10, SETD5, SEZ6, SGMS2, SH3PXD2B, SHANK2, SHROOM3, SIL1, SLC17A4, SLC1A1, SLC22A14, SLC35B2, SLC35D3, SLC35G5, SLC5A12,
SLC7A7, SLIT1, SMC2, SMURF2, SOX30, SPAM1, SPATA17, SPINK9, SPRY4, SRRM2, SSTR3, ST18, ST6GAL2, STAT2, STK11, SUGP2, SVEP1, SVIL, SYDE2, SYN2, TAAR1, TDRD5, TEP1, TEPSIN, THAP12,
THRA, THSD7B, TIAM1, TLL2, TMED8, TMEM33, TMEM87B, TMX3, TNFAIP2, TNFAIP3, TNFRSF21, TPP1, TRHDE, TRIM13, TRIM22, TRPA1, TRPM2, TRPM7, TRPV4, TRPV6, TSPOAP1, TSPY1, TSSK2, TTC34, TTC7A,
TTN, TYR, UNC45B, URB1, USP30, USP42, VIM, VPS13C, VWC2L, WDR41, WDR72, WDR90, WNT5B, XIRP2, YIPF7, ZBBX, ZBTB26, ZCCHC14, ZDHHC13, ZFHX3, ZFP64, ZFYVE27, ZIC1, ZNF160, ZNF208,
ZNF217, ZNF257, ZNF273, ZNF341, ZNF382, ZNF438, ZNF467, ZNF470, ZNF517, ZNF560, ZNF638, ZNF652, ZNF655, ZNF774, ZPLD1, ZRANB3, ZSCAN21
